microRNA set: FAM86DP
Species: Homo sapiens
Database: miEAA, NPInter mature

microRNAs (9):
hsa-miR-151a-3p, hsa-miR-299-3p, hsa-miR-31-5p, hsa-miR-331-3p, hsa-miR-370-3p, hsa-miR-502-5p, hsa-miR-6835-3p, hsa-miR-6893-3p, hsa-miR-7-2-3p
